GO term: peptidyl-glutamic acid modification
Species: Mus musculus
Database: Gene Ontology annotations
Description: The modification of peptidyl-glutamic acid.
Identifier: GO:0018200
Parent terms: is a protein modification process
Child terms with annotated genes: peptidyl-glutamic acid carboxylation (3); N-terminal peptidyl-glutamic acid acetylation (2); protein polyglycylation (2); protein polyglutamylation (10); protein deglutamylation (6)
Aspect: biological process
Evidence codes: IDA direct assay

Genes annotated directly (1):
- Ttll4 (tubulin tyrosine ligase-like family, member 4): involved in, IDA PMID:26829768

Further genes annotated to more specific terms (22):
- Ggcx (gamma-glutamyl carboxylase)
- Ttll9 (tubulin tyrosine ligase-like family, member 9)
- Agbl5 (ATP/GTP binding protein-like 5)
- Cep41 (centrosomal protein 41)
- Ttll11 (tubulin tyrosine ligase-like family, member 11)
- Ttll7 (tubulin tyrosine ligase-like family, member 7)
- Agbl2 (ATP/GTP binding protein-like 2)
- Vkorc1 (vitamin K epoxide reductase complex, subunit 1)
- Agbl3 (ATP/GTP binding protein-like 3)
- Tpgs1 (tubulin polyglutamylase complex subunit 1)
- Agbl4 (ATP/GTP binding protein-like 4)
- Cfap20 (cilia and flagella associated protein 20)
- Agbl1 (ATP/GTP binding protein-like 1)
- Naa20 (N(alpha)-acetyltransferase 20, NatB catalytic subunit)
- Naa80 (N(alpha)-acetyltransferase 80, NatH catalytic subunit)
- Vkorc1l1 (vitamin K epoxide reductase complex, subunit 1-like 1)
- Agtpbp1 (ATP/GTP binding protein 1)
- Ttll6 (tubulin tyrosine ligase-like family, member 6)
- Ttll3 (tubulin tyrosine ligase-like family, member 3)
- Ttll10 (tubulin tyrosine ligase-like family, member 10)
- Ttll1 (tubulin tyrosine ligase-like 1)
- Ttll5 (tubulin tyrosine ligase-like family, member 5)
